Organism: Homo sapiens
Source: Rat Genome Database disease ontology annotations
Evidence codes: IAGP association of genotype and phenotype

Genes annotated directly (1):
- CLPB (ClpB family mitochondrial disaggregase): IAGP from ClinVar; IAGP from OMIM; IAGP from ClinVar PMID:17576681; 3 more

Disease: severe congenital neutropenia 9
An autosomal dominant severe congenital neutropenia characterized by onset of neutropenia in the first years of life and that has material basis in heterozygous mutation in the CLPB gene on chromosome 11q13.4.
Identifier: DOID:0061349
Synonyms: SCN9; severe congenital neutropenia 9, autosomal dominant
Parent terms: is a autosomal dominant severe congenital neutropenia
